Capreolus capreolus: curated Gene Ontology annotations
Source: UniProt-GOA
Evidence codes: ISS sequence or structural similarity

S100 protein binding (molecular function, GO:0044548)
- FGF1 (Fibroblast growth factor 1): enables, ISS

fibroblast growth factor receptor binding (molecular function, GO:0005104)
- FGF1: enables, ISS

growth factor activity (molecular function, GO:0008083)
- FGF1: enables, ISS

heparin binding (molecular function, GO:0008201)
- FGF1: enables, ISS

integrin binding (molecular function, GO:0005178)
- FGF1: enables, ISS

activation of protein kinase B activity (biological process, GO:0032148)
- FGF1: involved in, ISS

branch elongation involved in ureteric bud branching (biological process, GO:0060681)
- FGF1: involved in, ISS

cellular response to heat (biological process, GO:0034605)
- FGF1: involved in, ISS

fibroblast growth factor receptor signaling pathway (biological process, GO:0008543)
- FGF1: involved in, ISS

mesonephric epithelium development (biological process, GO:0072163)
- FGF1: involved in, ISS

positive regulation of ERK1 and ERK2 cascade (biological process, GO:0070374)
- FGF1: involved in, ISS

positive regulation of angiogenesis (biological process, GO:0045766)
- FGF1: involved in, ISS

positive regulation of cell division (biological process, GO:0051781)
- FGF1: involved in, ISS

positive regulation of cell migration (biological process, GO:0030335)
- FGF1: involved in, ISS

positive regulation of cell population proliferation (biological process, GO:0008284)
- FGF1: involved in, ISS

positive regulation of cholesterol biosynthetic process (biological process, GO:0045542)
- FGF1: involved in, ISS

positive regulation of endothelial cell migration (biological process, GO:0010595)
- FGF1: involved in, ISS

positive regulation of intracellular signal transduction (biological process, GO:1902533)
- FGF1: involved in, ISS

positive regulation of sprouting angiogenesis (biological process, GO:1903672)
- FGF1: involved in, ISS

positive regulation of transcription by RNA polymerase II (biological process, GO:0045944)
- FGF1: involved in, ISS

regulation of endothelial tube morphogenesis (biological process, GO:1901509)
- FGF1: involved in, ISS

cytosol (cellular component, GO:0005829)
- FGF1: located in, ISS

extracellular region (cellular component, GO:0005576)
- FGF1: located in, ISS

mitochondrial inner membrane (cellular component, GO:0005743)
- MT-CYB (Cytochrome b): located in, ISS

plasma membrane (cellular component, GO:0005886)
- MC1R (Melanocyte-stimulating hormone receptor): located in, ISS
